malignant hypertension
Homo sapiens, Rat Genome Database disease ontology annotations

A hypertension that is characterized by rapid onset of extremely high blood pressure.

Identifier: DOID:10824
Parent terms: is a hypertension
Child terms with annotated genes: malignant hypertensive renal disease (3); malignant secondary hypertension (3)
Evidence codes: EXP inferred from experiment; IEP expression pattern

Genes annotated directly (4):
- ADM (adrenomedullin): IEP PMID:15284680
- AGT (angiotensinogen): EXP from CTD PMID:2493837
- CYP17A1 (cytochrome P450 family 17 subfamily A member 1): EXP from CTD PMID:3142437
- REN (renin): EXP from CTD PMID:2493837

Further genes annotated to more specific terms (3):
- PRKG2 (protein kinase cGMP-dependent 2)
- SLC9A3 (solute carrier family 9 member A3)
- NHERF1 (NHERF family PDZ scaffold protein 1)
